APC2
Homo sapiens, miEAA, miRTarBase mature

microRNAs (16):
hsa-miR-148a-5p, hsa-miR-148b-5p, hsa-miR-3194-5p, hsa-miR-361-3p, hsa-miR-3648, hsa-miR-4290, hsa-miR-4632-3p, hsa-miR-4677-3p, hsa-miR-4679, hsa-miR-4722-5p, hsa-miR-4758-3p, hsa-miR-505-5p, hsa-miR-6785-3p, hsa-miR-6849-3p, hsa-miR-6858-3p, hsa-miR-6874-3p
